PDHB
Homo sapiens, Enrichr library BioPlex 2017

Set type: proteins that physically interact with the named protein or belong to its complex
Resource: http://bioplex.hms.harvard.edu/

Genes (15):
PDK1 BANP PPP3R1 FHL2 DLAT PPP3CB PDK2 PDK3 PPP3CC STAT5A FOXD4 PPP3CA DLD PDHX PDHA1
